Organism: Homo sapiens
Source: miEAA, GO Annotations mature

microRNAs (3):
hsa-miR-103a-3p, hsa-miR-15a-5p, hsa-miR-711

microRNA set: negative regulation of cyclin-dependent protein serine/threonine kinase activity (GO:0045736)
